Transcription factor: HOXD11 (homeobox D11)
Species: Homo sapiens
Database: ChEA3 tissue library, heart
Content: genes co-expressed with the factor in samples of this tissue

Co-expressed genes (300):
KMO, HOXC11, LHFPL3, RP11-341N2.5, SH2D7, HOXA13, CCDC74BP1, RP11-758I14.3, RSPO2, B3GNT4, TTC22, SLC30A8, ATP6V1C2, DEGS2, CLUL1, MTATP8P1, GTF2IRD1P1, TFAP2A, RPL23AP61, MMACHC, GPR83, CLDN10, RPS23, CAPN12, DPP10,
CATSPERH, AC009245.3, CLDN22, RSPH9, DDTL, RNASEK-C17orf49, NACA4P, HPGD, CIMIP2A, GATC, FOXQ1, RPL12P13, DEFA6, CNTD1, PITX1, RPL10AP6, RPL23AP31, RPL37A, POU5F1B, FSCN3, EGFL6, BRF2, RP11-290O12.1, RP11-356M20.2, GPR37L1,
CRH, RPS19, P2RX5-TAX1BP3, CLEC1B, CST4, S100Z, RPL17-C18orf32, OXGR1, DEFB1, RPL23AP57, APOC1P1, GS1-309P15.4, NKAIN4, EME1, PDZD7, RPL31P11, CCDC152, CXCL14, EIF5AL1, B3GAT2, ZBED2, C1orf56, SLC19A1, NAP1L1P3, CTD-2192J16.22,
RPS28, GS1-393G12.13, FOXP3, ERN2, HPCA, TVP23A, MED15P9, RPS27A, RAD9A, RPS2P7, P2RY11, CENATAC, RP11-468E2.2, PABPC3, GSTA3, NEUROD1, ATP12A, RPLP1, DLX5, SNX22, C5orf63, XAGE2, RPL23AP38, RP11-529J17.3, CABP7,
HOXA10, DOC2A, RP1-296G17.3, AP000568.2, CMTM7, RP11-312J18.5, GPR87, SNRPB2, KLLN, RPS14, RPL21P134, PRICKLE4, TBCA, SYCE1L, CENPW, DAQB-143M3.10, NUCKS1P1, RP11-350G24.2, SST, LDLRAD2, PFDN4, RP1-292B18.1, EGFL8, RPL34, AMZ2P1,
GLCCI1, RP11-112J1.1, RPS2P55, SYCP3, UNC93A, DMRT1, NUDT17, GCC1, SNRPF, RPL36A, RP11-179A10.2, HOXC9, RPL38, RP11-315D16.2, TOMM20L, TNFSF15, S100A14, NR1I3, TXNDC17, GRIN3B, DMRTA2, PDGFA, RPA3, RP11-561B11.2, PROSER2,
RP11-366M4.1, XXBAC-BCX105D18.9, SNX6P1, MAGEA3, HMGB1P5, AL928654.7, KAAG1, PRAC1, SPDYA, PSMC1P10, SDR16C5, PAGE4, FAM133DP, BEX5, HMGN1P38, RP11-38O23.4, PLD4, EPSTI1, ZNF736P9Y, DLX6, IL18BP, RASSF6, LRRC75A, SPAG8, PCMTD1P7,
EMX1, GGACT, RPL35A, RPL31, NECTIN4, RP11-804M7.1, DPPA3, RPL37, CTSE, FIMP1, XCL1, SNRPG, RNF39, SLC13A1, AJAP1, PCDH11Y, TREH, CASKIN1, TRMT112, CTD-2062F14.2, FAM181B, NSA2, RPS26, SEM1, CCN6,
RP5-928E24.4, AGBL5, CHRM3, RP1-190J20.2, ARSG, GATA3, PPT2-EGFL8, FGF20, GPR62, FBXL21P, CTB-96E2.2, EIF2S2P3, RBIS, MCMDC2, CETN3, HSH2D, RPS6P22, PTRHD1, PHYKPL, CLVS1, LRRC4C, SLC4A5, COMMD6, NOG, TMEM92,
PLAC8, LSM8, BOLA2, CAMLG, TMEM229A, TMA16, CNIH4, SUPT3H, RPL41, TPM4P1, ZNF428, RP11-1099M24.7, NEUROD2, MARVELD2, RPSAP48, A1CF, RP11-435I10.4, KCNMB3, TMA7, ST13P12, CCNI2, KCTD19, CTC-479C5.12, NSUN5P2, FGF23,
HOXD13, RP11-367E12.4, SETD6, ECEL1P2, XKR6, SRSF12, C1D, CALY, KCNJ15, BCL11B, CYB5A, SPATS2L, NLRP8, SERF1A, PTCD1, SLC6A15, KCNJ16, TNIP3, TMEM79, GSTA2, MOB3B, WNT16, PHLDA2, RPS6P12, SERP1,
PET100, ANKS1B, TRIM59, RPL5P34, RP11-253E3.1, RPL31P63, PRSS16, PCDHA5, OR7E35P, CYRIB, TFPI2, DMRT3, EEF1A1P25, NODAL, PCDHA12, RPS21, PTBP3, KCNK12, ELAVL2, BMPR1B, TOMM7, RPL27A, SRP14, FRG1, RPL13AP17
